Organism: Homo sapiens
Source: Alliance of Genome Resources disease annotations
Evidence codes: IAGP association of genotype and phenotype; IEP expression pattern

Associated genes (3):
- ANXA1 (annexin A1): marker, IEP PMID:20970165
- ANXA2 (annexin A2): marker, IEP PMID:20970165
- TP53 (tumor protein p53): implicated, IAGP PMID:22575263; IAGP PMID:23369851

Disease: paranasal sinus benign neoplasm
Identifier: DOID:1350
Parent terms: is a respiratory system benign neoplasm; is a Paranasal Sinus Neoplasms
